Structure: lens capsule
Species: Mus musculus
Database: Alliance of Genome Resources curated wild-type expression
Identifier: EMAPA:18237
Parent terms: part of lens
Aspect: anatomical structure

Genes expressed here (14):
- Cnn3 (calponin 3, acidic): (TS28, western) PMID:31992794; (TS27, western) PMID:31992794
- Col4a1 (collagen, type IV, alpha 1): (TS27, immunohistochemistry) PMID:27687499; (TS24, immunohistochemistry) PMID:17493607; 2 more
- Col6a1 (collagen, type VI, alpha 1): (TS25, immunohistochemistry) PMID:12242711
- Fn1 (fibronectin 1): (TS24, immunohistochemistry) PMID:8937746
- Gad1 (glutamate decarboxylase 1): (TS24, immunohistochemistry) PMID:17969168
- Hspg2 (perlecan (heparan sulfate proteoglycan 2)): (TS25, immunohistochemistry) PMID:12242711
- Igf2bp1 (insulin-like growth factor 2 mRNA binding protein 1): (TS23, RNA in situ) PMID:21267068
- Il1rl1 (interleukin 1 receptor-like 1): (TS25, immunohistochemistry) PMID:7883081
- Itga6 (integrin alpha 6): (TS27, immunohistochemistry) PMID:1725162
- Lamc1 (laminin, gamma 1): (TS28, immunohistochemistry) PMID:22222602; (TS23, immunohistochemistry) PMID:22222602; 1 more
- Lamc2 (laminin, gamma 2): (TS28, immunohistochemistry) PMID:22222602; (TS23, immunohistochemistry) PMID:22222602; 1 more
- Mmp9 (matrix metallopeptidase 9): (TS23, RNA in situ) PMID:7493406
- Pxn (paxillin): (TS23, immunohistochemistry) PMID:26212757; (TS25, immunohistochemistry) PMID:26212757
- Vegfa (vascular endothelial growth factor A): (TS28, immunohistochemistry) PMID:17277743
